Organism: Homo sapiens
Source: Enrichr library Rummagene transcription factors
Set type: gene sets mined from supplementary tables of open-access papers
Resource: https://rummagene.com/

Genes (57):
- GREB1 (growth regulating estrogen receptor binding 1)
- ACTA1 (actin alpha 1, skeletal muscle)
- PTPRC (protein tyrosine phosphatase receptor type C)
- AMY2A (amylase alpha 2A)
- ADH7 (alcohol dehydrogenase 7 (class IV), mu or sigma polypeptide)
- ATF4 (activating transcription factor 4)
- AMBN (ameloblastin)
- TGFBR1 (transforming growth factor beta receptor 1)
- PAX6 (paired box 6)
- FDPS (farnesyl diphosphate synthase)
- STAT1 (signal transducer and activator of transcription 1)
- ACAA1 (acetyl-CoA acyltransferase 1)
- CXCL10 (C-X-C motif chemokine ligand 10)
- FABP4 (fatty acid binding protein 4)
- JAG1 (jagged canonical Notch ligand 1)
- TFF1 (trefoil factor 1)
- CYP1A1 (cytochrome P450 family 1 subfamily A member 1)
- C2 (complement C2)
- SLC19A1 (solute carrier family 19 member 1)
- GSR (glutathione-disulfide reductase)
- AFM (afamin)
- POLR2H (RNA polymerase II, I and III subunit H)
- COL3A1 (collagen type III alpha 1 chain)
- ALDH4A1 (aldehyde dehydrogenase 4 family member A1)
- KLK1 (kallikrein 1)
- AMY1A (amylase alpha 1A)
- ARCN1 (archain 1 coat protein complex I subunit delta)
- SOCS2 (suppressor of cytokine signaling 2)
- CASP3 (caspase 3)
- SHH (sonic hedgehog signaling molecule)
- MAPK8 (mitogen-activated protein kinase 8)
- ALAS2 (5'-aminolevulinate synthase 2)
- CDH16 (cadherin 16)
- PGK1 (phosphoglycerate kinase 1)
- PCNA (proliferating cell nuclear antigen)
- ACTN1 (actinin alpha 1)
- NXF1 (nuclear RNA export factor 1)
- NDUFS3 (NADH:ubiquinone oxidoreductase core subunit S3)
- AURKA (aurora kinase A)
- B4GALT1 (beta-1,4-galactosyltransferase 1)
- F2 (coagulation factor II, thrombin)
- TJP1 (tight junction protein 1)
- VCAN (versican)
- ANGPTL4 (angiopoietin like 4)
- MX1 (MX dynamin like GTPase 1)
- ARHGEF2 (Rho/Rac guanine nucleotide exchange factor 2)
- CDKN1A (cyclin dependent kinase inhibitor 1A)
- AMY1C (amylase alpha 1C)
- AMY1B (amylase alpha 1B)
- SCP2 (sterol carrier protein 2)
- IL4R (interleukin 4 receptor)
- FADS1 (fatty acid desaturase 1)
- ABCC8 (ATP binding cassette subfamily C member 8)
- MX2 (MX dynamin like GTPase 2)
- ABCD3 (ATP binding cassette subfamily D member 3)
- AMY2B (amylase alpha 2B)
- PDHA2 (pyruvate dehydrogenase E1 subunit alpha 2)

Gene list: PMC7300082-41598 2020 66556 MOESM11 ESM.xlsx-Supplementary Table 10-JUNB JUNB
Study: PMC7300082
